# pyrimidine-nucleoside phosphorylase activity

Organism: Mus musculus
Source: Gene Ontology annotations
Aspect: molecular function
Evidence codes: IEA electronic annotation

Catalysis of the reaction: pyrimidine nucleoside + phosphate = pyrimidine + alpha-D-ribose 1-phosphate.

Genes annotated directly (2):
- Upp2 (uridine phosphorylase 2): enables, IEA
- Tymp (thymidine phosphorylase): enables, IEA

Further genes annotated to more specific terms (1):
- Upp1 (uridine phosphorylase 1)

Identifier: GO:0016154
Parent terms: is a pentosyltransferase activity
Child terms with annotated genes: uridine phosphorylase activity (2); thymidine phosphorylase activity (3); deoxyuridine phosphorylase activity (2)
